Organism: Homo sapiens
Source: Human Phenotype Ontology gene annotations

Genes with this phenotype in their diseases (2):
- COQ7 (coenzyme Q7, hydroxylase): primary coenzyme Q10 deficiency 8 (OMIM:616733)
- USP18 (ubiquitin specific peptidase 18): pseudo-TORCH syndrome 2 (OMIM:617397, 1/5)

Further genes annotated to more specific terms (21):
ACTN4, BSND, CEP290, CLCN7, DCDC2, DHX16, DZIP1L, H4C3, IFNG, IFT140, INVS, NIPBL, PAX2, PBX1, PDCD6IP, PKHD1, TMEM67, TSC2, TULP3, UMOD, VPS33B

Phenotype: Abnormal renal corticomedullary differentiation
An abnormality of corticomedullary differentiation (CMD) on diagnostic imaging such as magnetic resonance imaging, computer tomography, or sonography. CMD is a difference in the visualization of cortex and medulla.
Identifier: HP:0005932
Parent terms: is a Abnormal renal cortex morphology; is a Abnormal renal medulla morphology
Child terms with annotated genes: Absence of renal corticomedullary differentiation (7); Reduced renal corticomedullary differentiation (15)
